structural constituent of cell wall
Saccharomyces cerevisiae S288C, Gene Ontology annotations

The action of a molecule that contributes to the structural integrity of a cell wall.

Identifier: GO:0005199
Parent terms: is a structural molecule activity
Aspect: molecular function
Evidence codes: IBA biological aspect of ancestor; IDA direct assay; IEA electronic annotation; IMP mutant phenotype; ISS sequence or structural similarity; TAS traceable author statement

Genes annotated directly (17):
- ANS1 (Ans1p): enables, IEA
- CCW12 (Ccw12p): enables, IMP PMID:17315267; IMP PMID:21320323; IMP (part of fungal-type cell wall organization) PMID:21320323
- CCW14 (Ccw14p): enables, IDA PMID:9079899
- CIS3 (Cis3p): enables, IEA; IBA; ISS PMID:10438739
- CWP1 (Cwp1p): enables, IDA PMID:7768807; IEA; IBA
- CWP2 (Cwp2p): enables, IDA PMID:7768807; IEA
- HSP150 (heat shock protein HSP150): enables, IDA PMID:10209754; IEA; IBA
- KRE1 (Kre1p): enables, TAS PMID:11853673
- NCW2 (Ncw2p): enables, IDA PMID:11016834
- PIR1 (beta-1,3-glucan linked protein): enables, IDA PMID:9301021; IEA; IBA
- PIR3 (beta-1,3-glucan linked protein): enables, IDA PMID:10407261; IEA; IBA
- PIR5 (beta-1,3-glucan linked protein): enables, IEA; IBA
- SED1 (Sed1p): enables, IMP PMID:9642191; IEA; IBA
- SPI1 (Spi1p): enables, IEA; IBA
- TIP1 (putative lipase): enables, IDA PMID:10216230; IBA
- TIR1 (GPI-anchored mannoprotein): enables, IDA (part of fungal-type cell wall organization) PMID:9363789; IEA; IBA
- TIR2 (putative GPI-anchored mannoprotein): enables, IEA; IBA

Genes annotated directly: enables, IBA (27):
- DAN1 (Dan1p)
- DAN4 (Dan4p)
- PAU1 (seripauperin PAU1)
- PAU10 (seripauperin PAU10)
- PAU11 (seripauperin PAU11)
- PAU12 (seripauperin PAU12)
- PAU13 (seripauperin PAU13)
- PAU14 (seripauperin PAU14)
- PAU15 (seripauperin PAU15)
- PAU16 (seripauperin PAU16)
- PAU17 (seripauperin PAU17)
- PAU18 (seripauperin PAU18)
- PAU19 (seripauperin PAU19)
- PAU2 (seripauperin PAU2)
- PAU20 (seripauperin PAU20)
- PAU21 (seripauperin PAU21)
- PAU22 (seripauperin PAU22)
- PAU23 (seripauperin PAU23)
- PAU24 (seripauperin PAU24)
- PAU3 (seripauperin PAU3)
- PAU4 (seripauperin PAU4)
- PAU5 (seripauperin PAU5)
- PAU6 (seripauperin PAU6)
- PAU8 (seripauperin PAU8)
- PAU9 (seripauperin PAU9)
- TIR3 (Tir3p)
- TIR4 (Tir4p)
